# ZNF347 (zinc finger protein 347)

Organism: Homo sapiens
Source: ChEA3 tissue library, innate immunity
Content: genes co-expressed with the factor in samples of this tissue

Co-expressed genes (300):
TRMT9B, ZBTB8A, FAM227A, TLCD2, ZNF471, YIPF4, ZNF320, EFHC1, SPIRE2, GPALPP1, RIMS2, DNAL1, RILPL1, RNFT2, ZNF793, MCF2L2, KPNA5, ZBTB8B, FGF13, CFAP54, ZNF568, CCDC90B, ZSCAN30, RUFY2, ATP10B,
INTU, ZNF8, TMEM45A, WDR31, RP11-111M22.2, FSIP2, ZNF397, GHR, ZNF891, ODF2L, SCAI, C17orf75, RPGRIP1L, TNRC6B, INPP5F, MBD5, CACNA1A, SLC35A3, ORC4, CCDC180, ASB3, OPHN1, ZNF37BP, KCNJ6, ZNF829,
CHST6, TBC1D8B, IFT22, RIC3, FBXL2, DISP2, PLEKHH2, GABBR2, DNASE1, PCDHA4, BLOC1S6, SVOP, RASEF, SLC25A16, TMEM182, ZDHHC15, SPINK9, ARHGEF12, MANSC1, ACVR2B, SLC35E3, NOPCHAP1, ASTN2, ZNF667, TTC19,
LLNLF-187D8.1, MIPOL1, GTF2IRD2, ZNF426, ZNF788P, MIGA1, DPPA4, PGM5P2, SYT14, GABPB2, LCLAT1, EFNA5, SULT1B1, ZNF605, TMEM68, MORN3, FAM228B, CYP3A5, CSPG4P12, BMPR1B, CPT1C, CCDC30, TBC1D32, RAPGEF4, CDKL5,
SLC29A4, ZNF527, C3orf70, ADAMTSL3, ZNF264, SMAD2, ZNF431, PLEKHA6, FAM221A, FTO, PTPN14, ZNF70, ZNF665, PRKAR2A, ZNF383, CA5A, TMEM67, ZNF677, TMTC3, NCAM1, TTPAL, RBMS3, AGO3, TTLL5, PROX1,
AFG2A, HERC4, FGF12, ZNF519, UNC80, GNAI3, ZC3H8, SRRM4, ARHGAP28, FRK, PLCE1, ZNF462, FANK1, CNKSR3, RP11-307A17.2, NME7, RPS6KA5, CSMD3, SHROOM4, CYB5R5, GOLM2, PTGR2, PIAS2, NAV3, GSDMB,
TRIM73, RNF152, NRN1, CSTPP1, REXO1L1P, EML6, RAD52, RPAP2, OSBPL6, WDPCP, ZNF714, ZNF835, CROCCP3, GPLD1, GJC1, GSTO2, NPFFR1, SAG, DNMT3A, TSHZ2, CFAP74, PAAF1, TCEANC2, ZNF440, PGPEP1,
FAM241A, TMEM212, ZBTB25, ZNF675, CCDC122, ZNF483, PKD1L2, TACC2, ZFP14, C2orf81, GRM2, ELAPOR1, RYR3, ZNF766, PRRT2, SRGAP2B, GCNT3, PRSS27, ZNF442, STK33, BRWD1, SENP7, MAB21L3, TSPAN10, IGSF9,
MGAT4C, CNOT7, FBXL18, CA5B, UGGT2, RNF215, GTF2IRD2B, EFCAB12, ZFP30, IRAK1BP1, PATJ, C15orf40, LINC02210, GEMIN6, ARHGEF10, ADAM32, KLRD1, NOS1, WTIP, NEK5, HNRNPA1P54, MMS22L, SCRG1, PRDM16, DMD,
SRGAP1, MSI1, PDE10A, PLPP2, LIX1, DEPDC4, C8orf34, PCDHB1, ANKS1B, ACSL6, TOGARAM2, ZNF493, ETFBKMT, POTEC, PLA2R1, PTCHD1, LRIG2, ZNF529, RIC8B, DDX25, FBXO15, CRPPA, USP33, USP49, NEDD4,
GYG2P1, CLDN4, NHSL1, KIR3DX1, MAST4, SEPTIN7P2, GJD2, MGA, MTRFR, NANOG, MYO15A, ERCC4, RP11-124L9.2, HECW1, SAMD5, SLC9A4, AC073065.3, DIP2C-AS1, GUSBP3, MYLK3, KSR2, SLC71A3P, DAND5, CCDC169, FBXL17,
PGBD4, DNAH2, KIF6, CDHR3, RPAIN, TRIM72, TCF23, RP11-749H20.3, CEP112, ZNF554, LSAMP, CFAP69, SANBR, GNRHR2, AARD, CYP46A1, LRRC74BNL, RBM22P2, EXPH5, METTL6, ZNF844, SPTLC3, CDH7, CSMD1, GPR137C
